Organism: Mus musculus
Source: miEAA, miRTarBase mature

microRNAs (3):
mmu-miR-290a-5p, mmu-miR-292a-5p, mmu-miR-22-3p

microRNA set: Cdc25c
